RET Y791F mutant (RET Y791F)
Therapeutic Target Database, patented-recorded target

Gene: RET
Synonyms: RET51 Y791F mutant; Proto-oncogene tyrosine-protein kinase receptor Ret Y791F mutant; Proto-oncogene c-Ret Y791F mutant; PTC Y791F mutant; Cadherin family member 12 Y791F mutant; CDHR16 Y791F mutant; CDHF12 Y791F mutant
Class: Kinase
EC number: EC 2.7.10.1
Function: Phosphorylates PTK2/FAK1. Regulates both cell death/survival balance and positional information. Required for the molecular mechanisms orchestration during intestine organogenesis; involved in the development of enteric nervous system and renal organogenesis during embryonic life, and promotes the formation of Peyer's patch-like structures, a major component of the gut-associated lymphoid tissue. Modulates cell adhesion via its cleavage by caspase in sympathetic neurons and mediates cell migration in an integrin (e. g. ITGB1 and ITGB3)-dependent manner. Involved in the development of the neural crest. Active in the absence of ligand, triggering apoptosis through a mechanism that requires receptor intracellular caspase cleavage. Acts as a dependence receptor; in the presence of the ligand GDNF in somatotrophs (within pituitary), promotes survival and down regulates growth hormone (GH) production, but triggers apoptosis in absence of GDNF. Regulates nociceptor survival and size. Triggers the differentiation of rapidly adapting (RA) mechanoreceptors. Mediator of several diseases such as neuroendocrine cancers; these diseases are characterized by aberrant integrins-regulated cell migration. Mediates, through interaction with GDF15-receptor GFRAL, GDF15-induced cell-signaling in the brainstem which induces inhibition of food-intake. Activates MAPK- and AKT-signaling pathways. Isoform 1 in complex with GFRAL induces higher activation of MAPK-signaling pathway than isoform 2 in complex with GFRAL. Receptor tyrosine-protein kinase involved in numerous cellular mechanisms including cell proliferation, neuronal navigation, cell migration, and cell differentiation upon binding with glial cell derived neurotrophic factor family ligands.

Drugs by highest clinical status
Patented: Benzo(b)carbazol-11-one compound 2 (inhibitor)
